acinar cell carcinoma
Xenopus tropicalis, Alliance of Genome Resources disease annotations

A carcinoma that has material basis in abnormally proliferating cells, derives from spindle cells and/or derives from giant cells.

Identifier: DOID:3025
Synonyms: acinar carcinoma; acinar carcinomas; acinar cell adenocarcinoma; Acinar Cell Adenocarcinomas; Acinar Cell Carcinomas; Acinic Cell Adenocarcinoma
Parent terms: is a adenocarcinoma; is a malignant cystadenoma
Child terms with annotated genes: pancreatic acinar cell adenocarcinoma (2)
Evidence codes: IEA electronic annotation

Associated genes (1):
- apc (adenomatous polyposis coli): implicated via orthology, IEA based on APC (Hsa)

Further genes annotated to more specific terms (2):
src, braf
